Organism: Homo sapiens
Source: ChEA3 tissue library, endocrine glands
Content: genes co-expressed with the factor in samples of this tissue

Co-expressed genes (300):
RP11-639F1.3, CTC-224D3.1, RP1-267D11.1, RP11-331H13.1, RP11-475D10.5, TRMT112P2, MTND2P23, RP11-325O24.2, RP11-44N21.2, RP11-383B24.3, OSBPL9P5, AC026185.1, SNRPCP17, XKRYP1, XKRYP2, RP11-507D14.4, MTCO1P21, RP11-439K3.4, RP11-1396O13.14, RP13-461N9.2, RPL17P40, RP11-146D12.6, RP11-327I22.3, RP11-108M11.3, RP11-15E1.4,
RP11-456J20.2, CICP10, RP11-702C7.1, CYP4A44P, RP11-457I16.4, OR9P1P, ZNF646P1, OFD1P7Y, AC006026.12, FAM27E4, RP11-113D19.9, CTD-2269E23.4, SETP15, RP11-478B11.2, MTATP6P7, HSPE1P25, RPS29P12, NDUFB2P1, AC023449.2, PRELID3BP8, RP11-20I6.1, AC083760.1, RP5-1024G6.9, KB-1907C4.2, RAB28P4,
MEMO1P3, CTB-14A14.1, PRPS1P1, VN2R1P, CTD-2085J24.5, RP11-717A5.1, RP11-410C4.2, AC117490.2, BCRP5, RP11-111G20.3, MTND6P16, MARK2P14, RP11-787P24.2, RP11-312P21.2, WBP1LP12, GTF3AP6, RP6-60B16.1, ECEL1P3, SEPTIN14P24, FTH1P14, CTD-2522B17.8, SULT1C2P2, RP11-143N13.4, USP9YP2, CASKP1,
MTCYBP2, CTB-31C7.3, GS1-164F24.1, RP11-191A15.2, MTND1P24, AC008984.7, RP11-986E7.2, RP11-11N6.1, KRTAP12-3, ERHP2, DEFB108E, RP11-693N9.1, OR5H2, RP11-510M2.8, AC011998.2, AC087392.1, CTB-55P19.1, RP11-169L17.5, RP11-136I13.2, LARP1BP2, CYP4A27P, HMGN1P33, VWA8P1, RP11-746P2.5, UBE2Q2P4Y,
UBE2Q2P5Y, RP3-382I10.2, LARP7P2, RBMY2WP, AC005357.1, C11orf40, GNG5B, ARL2BPP3, SLC66A2P1, CTB-49A3.1, RP11-321E8.8, MUPP, POLR2KP2, MTND4P11, FCF1P4, RP11-31H5.1, AC007274.5, USP17L19, YPEL5P1, USP17L12, RP11-402P6.5, AP1S2P1, RP11-325M4.2, RP11-244K5.7, RP11-492M19.3,
KYNUP3, TMSB10P1, AC108059.2, AC007557.5, KIF4CP, ARL2BPP8, MED28P6, RP11-73E17.3, RP1-302D9.5, IGHV3-30-2, AL445183.1, PRYP6, MTCO2P17, RP11-321E2.5, RP11-313C15.2, RP11-831F12.4, OR2T12, RPL30P6, OR1B1, CTC-575C13.4, RP11-535N6.2, RP11-247I13.6, SYF2P1, VN1R8P, SMIM12P1,
AC000374.1, FLT1P1, CRIPTOP4, RPS12P15, MTND3P21, CTC-422A18.1, CDK2AP2P3, AC007568.1, AC005034.2, RP11-104D21.1, UQCRHP4, RP11-16P20.2, OR52B1P, RP11-307N16.7, RP11-169D4.4, HMGN1P34, RP5-865E18.2, FKBP4P7, OR51C1, RP11-178L8.1, ENPP7P9, RP11-822E23.3, MTATP6P21, RP1-107N3.2, DLEC1P1,
RP11-130N24.2, CTD-2049O17.1, RP11-205M3.1, OR10G4, RP13-228J13.9, RP11-175G14.2, TRBV22OR9-2, CTA-313A17.5, RP11-369K17.2, RP11-472F19.1, NDUFS6P1, RP11-648M2.1, RP11-179A10.3, CTC-461H2.2, RP11-500G9.1, CTD-3093B17.2, TRIAP1P1, RP11-533K11.1, RP11-573C10.1, HSPE1P14, RP11-578F21.13, TYRL, EEF1A1P41, ATP6V0E1P3, RP11-138C24.2,
RP11-864G5.7, SUMO2P13, CYCSP25, DUTP4, AC125238.3, RP11-225B17.1, RP11-96J19.4, OR52M2P, WBP1LP3, RP11-731D1.3, MAP1LC3P, CTC-369M3.1, RP11-1217F2.18, POM121L13P, RP11-444C12.1, RP1-225L15.1, RP4-717I23.2, OR10S1, NDFIP1P1, NMNAT1P4, CRPP1, SPINT5P, MTND3P9, DUXAP11, RPL23AP56,
AC110620.1, RP11-140C18.2, MTND3P4, AC004920.2, RP11-52M17.1, CYCTP, OR9G2P, MTND5P20, ALDH7A1P4, OR2V2, RP11-500K19.2, DNAJC19P4, RP11-428G5.4, KRTAP10-2, GRAMD4P4, BRD9P1, RPL13AP, GU182351.10, ZNF877P, RP11-405F3.2, RPL35AP22, RP11-643A5.1, RP11-187E13.3, MTND4P25, RP11-79C6.1,
RP11-518K17.4, OR4Q2, RP5-1012F16.2, MTND6P17, AC005178.1, RP1-125I3.4, NANOGP3, RP11-157D18.2, CYP4A43P, SNRPCP8, RP11-336N8.1, MTCYBP31, BRWD1P1, RP11-618I10.2, OR7G2, ECM1P1, CRYGA, FMO11P, CYP3A52P, PAICSP7, RP11-697G4.4, RP11-762N20.1, RP11-136G2.1, RP11-311H10.7, MSRB1P1,
SSU72L3, RP11-754I20.1, RPL7AP61, FAM90A6P, KRTAP9-8, MED28P5, MED6P1, OR8H1, RP11-291O7.1, SOCS2P1, SCGB1D5P, RP11-505K1.1, KRTAP15-1, MTND1P33, RP11-524L6.4, RP11-421N10.1, RP11-592H6.3, TAAR3P, OFD1P4Y, RP11-767C6.1, CTBP2P1, RP11-323I14__A.1, AC016696.1, SFPQP1, RPL21P108

Transcription factor: PROP1 (PROP paired-like homeobox 1)
